Human immunodeficiency virus TAR RNA (HIV TAR-RNA)
Therapeutic Target Database, literature-reported target



Drugs by highest clinical status
Investigative: Chimeric small nucleolar RNA-TAR decoy (inhibitor); 2,4-diaminoquinozalines and quinoxaline-2,3-diones (inhibitor); Diazaborines (inhibitor)
